SCAMP2 (Homo sapiens): relations recorded in curated interaction databases

SCAMP2 interacts with ACKR2 (BioGRID) [PMID 33961781]; ADORA2B (BioGRID) [PMID 33961781]; AMY1A (BioGRID) [PMID 33961781]; AMY1B (BioGRID) [PMID 33961781]; AMY1C (BioGRID) [PMID 33961781]; ANKRD13A (BioGRID) [PMID 33961781]; APOA1 (IntAct) [PMID 33845483]; APOB (BioGRID) [PMID 33961781]; AQP3 (BioGRID) [PMID 33961781]; ARIH2 (IntAct/BioGRID/HPRD) [PMID 16169070]; ART3 (BioGRID) [PMID 26186194]; ASGR2 (BioGRID) [PMID 26186194]; ATE1 (BioGRID) [PMID 33961781]; ATG9A (BioGRID) [PMID 34369648]; ATP4A (BioGRID) [PMID 17255364]; ATP5F1B (BioGRID) [PMID 33961781]; ATP5F1C (BioGRID) [PMID 33961781]; ATP5MG (BioGRID) [PMID 26344197]; ATP5PB (BioGRID) [PMID 33961781]; ATP5PF (BioGRID) [PMID 33961781]; BCAP31 (BioGRID) [PMID 26344197]; BIRC3 (BioGRID) [PMID 30948266]; BSCL2 (BioGRID) [PMID 26186194]; C5AR1 (BioGRID) [PMID 33961781]; CA9 (BioGRID) [PMID 28692057].
SCAMP2 interacts with CALML3 (BioGRID) [PMID 33961781]; CCNF (BioGRID) [PMID 36114006]; CDS1 (BioGRID) [PMID 33961781]; CFTR (IntAct/BioGRID) [PMID 26618866, 36012204]; CRNN (BioGRID) [PMID 33961781]; CST1 (BioGRID) [PMID 33961781]; CST2 (BioGRID) [PMID 33961781]; CST4 (BioGRID) [PMID 33961781]; CTBP1 (IntAct) [PMID 31041561]; CXCR2 (IntAct) [PMID 21876773]; DIPK2A (IntAct) [PMID 29666759]; DLK1 (BioGRID) [PMID 26186194, 33961781]; DNAJC13 (BioGRID) [PMID 33961781]; DNAJC5B (BioGRID) [PMID 33957083]; FLNA (IntAct) [PMID 32814053]; FPR2 (BioGRID) [PMID 33961781]; GNB1 (BioGRID) [PMID 35271311]; GOLGA5 (BioGRID) [PMID 33961781]; GPM6A (BioGRID) [PMID 26186194]; GPR12 (BioGRID) [PMID 33961781]; GPR182 (BioGRID) [PMID 33961781]; GPR35 (BioGRID) [PMID 33961781]; GPRC5B (BioGRID) [PMID 33961781]; GPRC5C (BioGRID) [PMID 33961781]; HRAS (BioGRID) [PMID 30639242].
SCAMP2 interacts with HSPA1A (BioGRID) [PMID 32687490]; HSPA1B (BioGRID) [PMID 32687490]; HSPA7 (BioGRID) [PMID 32687490]; HTR1B (BioGRID) [PMID 33961781]; IFITM1 (BioGRID) [PMID 34709727]; JAGN1 (BioGRID) [PMID 26344197]; LAMP2 (BioGRID) [PMID 34079125]; LAMP3 (BioGRID) [PMID 34079125]; LMBR1L (BioGRID) [PMID 31073040]; LPAR1 (IntAct/BioGRID) [PMID 26186194, 28514442, 33961781]; LPAR2 (BioGRID) [PMID 33961781]; LRRC8C (BioGRID) [PMID 35271311]; MOG (BioGRID) [PMID 33961781]; MUC7 (BioGRID) [PMID 33961781]; NAPA (BioGRID) [PMID 35271311]; NCAPH (IntAct/BioGRID) [PMID 26496610]; NDUFAF1 (BioGRID) [PMID 33961781]; NIPAL1 (BioGRID) [PMID 33961781]; NOTCH1 (HPRD) [PMID 12370315]; NOTCH2 (HPRD) [PMID 12370315]; NOTCH3 (HPRD) [PMID 12370315]; NOTCH4 (HPRD) [PMID 12370315]; NRP1 (BioGRID) [PMID 34709727]; NSF (BioGRID) [PMID 35271311]; NTSR1 (BioGRID) [PMID 33961781].
SCAMP2 interacts with P2RY1 (BioGRID) [PMID 33961781]; P2RY2 (BioGRID) [PMID 33961781]; P2RY8 (BioGRID) [PMID 33961781]; PDCD6IP (BioGRID) [PMID 35271311]; PHB1 (BioGRID) [PMID 26344197]; PIGN (BioGRID) [PMID 33961781]; PIGR (BioGRID) [PMID 33961781]; PIGS (BioGRID) [PMID 33961781]; PLD3 (BioGRID) [PMID 35007762]; PLEKHA4 (BioGRID) [PMID 31091453]; POMK (IntAct/BioGRID) [PMID 32707033]; PPIA (BioGRID) [PMID 33961781]; PPIB (BioGRID) [PMID 33961781]; PTAFR (BioGRID) [PMID 33961781]; RAB11A (BioGRID) [PMID 34079125]; RAB11B (BioGRID) [PMID 35271311]; RAB11FIP5 (BioGRID) [PMID 35271311]; RAB14 (BioGRID) [PMID 35271311]; RAB21 (BioGRID) [PMID 35271311]; RAB2A (BioGRID) [PMID 35271311]; RAB5A (BioGRID) [PMID 35271311]; RAB5B (BioGRID) [PMID 35271311]; RAB5C (BioGRID) [PMID 34079125, 35271311]; RAB9A (BioGRID) [PMID 34079125]; RABL3 (BioGRID) [PMID 33961781].
SCAMP2 interacts with REEP5 (IntAct/BioGRID) [PMID 26496610, 33961781]; RETREG3 (BioGRID) [PMID 33961781]; RNF4 (BioGRID) [PMID 29180619]; RPN1 (BioGRID) [PMID 26344197]; RTN1 (BioGRID) [PMID 33961781]; RTN3 (BioGRID) [PMID 33961781]; RTN4 (BioGRID) [PMID 26186194, 33961781]; SCAMP1 (BioGRID/HPRD) [PMID 9224770, 35271311]; SCAMP3 (BioGRID/HPRD) [PMID 9224770, 33961781, 35271311]; SLC41A1 (IntAct) [PMID 32296183]; SLC6A4 (BioGRID) [PMID 16870614]; SLC9A7 (IntAct/HPRD) [PMID 15840657]; SNAP23 (BioGRID/HPRD) [PMID 12124380]; ST3GAL3 (IntAct/BioGRID/HPRD) [PMID 16169070]; STX12 (BioGRID) [PMID 35271311]; STX6 (BioGRID) [PMID 33961781]; STX7 (BioGRID) [PMID 34079125]; SYNDIG1 (BioGRID) [PMID 33961781]; SYNGR1 (BioGRID) [PMID 33961781]; SYNGR2 (BioGRID) [PMID 33961781]; SYNJ2BP (BioGRID) [PMID 31536960]; TCTN3 (IntAct/BioGRID) [PMID 26638075]; TFRC (BioGRID) [PMID 35271311]; TMEM17 (IntAct/BioGRID) [PMID 26638075]; TMEM208 (BioGRID) [PMID 33961781].
SCAMP2 interacts with TOMM22 (BioGRID) [PMID 31536960]; TP53 (BioGRID) [PMID 32807901]; TRIM67 (BioGRID) [PMID 36215168]; TSPAN15 (BioGRID) [PMID 33961781]; TSPAN5 (BioGRID) [PMID 26186194]; UNC93B1 (BioGRID) [PMID 33961781]; VAMP3 (BioGRID) [PMID 35271311]; VIPR1 (BioGRID) [PMID 33961781]; VIRMA (BioGRID) [PMID 29507755]; WDFY1 (BioGRID) [PMID 35271311]; YWHAZ (IntAct) [PMID 15161933]; ZACN (BioGRID) [PMID 33961781]; ZG16B (BioGRID) [PMID 33961781].
SCAMP2 is in a complex with SCAMP1 (CORUM) [PMID 9224770]; SCAMP3 (CORUM) [PMID 9224770].